regulation of postsynaptic membrane potential
Homo sapiens, SynGO expert annotations, shown on human orthologs

Identifier: GO:0060078
Parent terms: under process in the postsynapse
Child terms with annotated genes: intracellular cAMP-activated cation channel activity involved in regulation of postsynaptic membrane potential (4); transmitter-gated ion channel activity involved in regulation of postsynaptic membrane potential (42); voltage-gated ion channel activity involved in regulation of postsynaptic membrane potential (5)

Genes annotated directly (9):
- NR3C2 (nuclear receptor subfamily 3 group C member 2): (Intact tissue, Antagonist / agonist, Whole-cell patch clamp) PMID 18547242
- KCNT1 (potassium sodium-activated channel subfamily T member 1): (Intact tissue, Antibody, Genetic transformation, Western blot, Biochemical fractionation, Whole-cell patch clamp) PMID 34664085
- RGS7BP (regulator of G protein signaling 7 binding protein): (Intact tissue, Cultured neurons, Non-neuronal tissue, Genetic transformation, Whole-cell patch clamp) PMID 24755289
- RGS7 (regulator of G protein signaling 7): (Intact tissue, Cultured neurons, Non-neuronal tissue, Genetic transformation, Whole-cell patch clamp) PMID 24755289
- ANO6 (anoctamin 6): (Cultured neurons, RNAi / shRNA, Electrophysiology) PMID 32101737
- HCN1 (hyperpolarization activated cyclic nucleotide gated potassium channel 1): (Intact tissue, Genetic transformation, Antagonist / agonist, Whole-cell patch clamp, Optical physiology) PMID 18093528
- DPP6 (dipeptidyl peptidase like 6): (Intact tissue, Cultured neurons, Antibody, Genetic transformation, Electron Microscopy, Microscopy, Whole-cell patch clamp, Electrophysiology, Western blot) PMID 21943606
- CHRM1 (cholinergic receptor muscarinic 1): (Intact tissue, Genetic transformation, Antagonist / agonist, Whole-cell patch clamp) PMID 26472558
- NOS1 (nitric oxide synthase 1): (Intact tissue, Genetic transformation, Whole-cell patch clamp) PMID 19038221

Further genes annotated to more specific terms (51):
- ADRB1 (adrenoceptor beta 1)
- CHRNA1 (cholinergic receptor nicotinic alpha 1 subunit)
- CHRNA10 (cholinergic receptor nicotinic alpha 10 subunit)
- CHRNA3 (cholinergic receptor nicotinic alpha 3 subunit)
- CHRNA4 (cholinergic receptor nicotinic alpha 4 subunit)
- CHRNA7 (cholinergic receptor nicotinic alpha 7 subunit)
- CHRNA9 (cholinergic receptor nicotinic alpha 9 subunit)
- CHRNB1 (cholinergic receptor nicotinic beta 1 subunit)
- CHRNB2 (cholinergic receptor nicotinic beta 2 subunit)
- CHRNB4 (cholinergic receptor nicotinic beta 4 subunit)
- CHRND (cholinergic receptor nicotinic delta subunit)
- CHRNE (cholinergic receptor nicotinic epsilon subunit)
- CHRNG (cholinergic receptor nicotinic gamma subunit)
- GABBR1 (gamma-aminobutyric acid type B receptor subunit 1)
- GABRA1 (gamma-aminobutyric acid type A receptor subunit alpha1)
- GABRA2 (gamma-aminobutyric acid type A receptor subunit alpha2)
- GABRA3 (gamma-aminobutyric acid type A receptor subunit alpha3)
- GABRA4 (gamma-aminobutyric acid type A receptor subunit alpha4)
- GABRA5 (gamma-aminobutyric acid type A receptor subunit alpha5)
- GABRA6 (gamma-aminobutyric acid type A receptor subunit alpha6)
- GABRB1 (gamma-aminobutyric acid type A receptor subunit beta1)
- GABRB2 (gamma-aminobutyric acid type A receptor subunit beta2)
- GABRB3 (gamma-aminobutyric acid type A receptor subunit beta3)
- GABRD (gamma-aminobutyric acid type A receptor subunit delta)
- GABRE (gamma-aminobutyric acid type A receptor subunit epsilon)
- GABRG2 (gamma-aminobutyric acid type A receptor subunit gamma2)
- GABRG3 (gamma-aminobutyric acid type A receptor subunit gamma3)
- GABRR2 (gamma-aminobutyric acid type A receptor subunit rho2)
- GLRA1 (glycine receptor alpha 1)
- GLRA2 (glycine receptor alpha 2)
- GLRB (glycine receptor beta)
- GRIA1 (glutamate ionotropic receptor AMPA type subunit 1)
- GRIA2 (glutamate ionotropic receptor AMPA type subunit 2)
- GRIA3 (glutamate ionotropic receptor AMPA type subunit 3)
- GRIA4 (glutamate ionotropic receptor AMPA type subunit 4)
- GRIK1 (glutamate ionotropic receptor kainate type subunit 1)
- GRIK2 (glutamate ionotropic receptor kainate type subunit 2)
- GRIK5 (glutamate ionotropic receptor kainate type subunit 5)
- GRIN1 (glutamate ionotropic receptor NMDA type subunit 1)
- GRIN2A (glutamate ionotropic receptor NMDA type subunit 2A)
- GRIN2B (glutamate ionotropic receptor NMDA type subunit 2B)
- GRIN2C (glutamate ionotropic receptor NMDA type subunit 2C)
- GRIN2D (glutamate ionotropic receptor NMDA type subunit 2D)
- GRIN3A (glutamate ionotropic receptor NMDA type subunit 3A)
- KCNA1 (potassium voltage-gated channel subfamily A member 1)
- KCNA2 (potassium voltage-gated channel subfamily A member 2)
- KCNC4 (potassium voltage-gated channel subfamily C member 4)
- KCND2 (potassium voltage-gated channel subfamily D member 2)
- KCNK1 (potassium two pore domain channel subfamily K member 1)
- KCTD12 (potassium channel tetramerization domain containing 12)
- KCTD16 (potassium channel tetramerization domain containing 16)
